# GO0045177 apical part of cell

Organism: Mus musculus
Source: miEAA, miRWalk GO mature

microRNAs (34):
- mmu-miR-124-3p
- mmu-miR-140-5p
- mmu-miR-181a-5p
- mmu-miR-324-3p
- mmu-miR-297a-5p
- mmu-miR-1a-3p
- mmu-miR-122-5p
- mmu-miR-15a-5p
- mmu-miR-194-5p
- mmu-miR-30e-5p
- mmu-miR-136-5p
- mmu-miR-541-5p
- mmu-miR-340-5p
- mmu-miR-19b-3p
- mmu-miR-9-5p
- mmu-let-7b-5p
- mmu-miR-362-5p
- mmu-miR-20a-5p
- mmu-miR-149-5p
- mmu-let-7d-5p
- mmu-miR-301b-3p
- mmu-miR-24-3p
- mmu-miR-17-5p
- mmu-miR-133a-3p
- mmu-miR-26a-5p
- mmu-miR-223-3p
- mmu-miR-135a-5p
- mmu-miR-34b-5p
- mmu-miR-16-5p
- mmu-miR-7b-5p
- mmu-miR-758-3p
- mmu-miR-190a-5p
- mmu-miR-200a-3p
- mmu-miR-425-5p
